Organism: Homo sapiens
Source: Enrichr library lncHUB lncRNA Co-Expression
Set type: genes whose expression correlates most with the named gene across public RNA-seq samples
Resource: https://amp.pharm.mssm.edu/lnchub/

Genes (100):
- ACIN1 (apoptotic chromatin condensation inducer 1)
- AGAP4 (ArfGAP with GTPase domain, ankyrin repeat and PH domain 4)
- AGAP5 (ArfGAP with GTPase domain, ankyrin repeat and PH domain 5)
- AGAP6 (ArfGAP with GTPase domain, ankyrin repeat and PH domain 6)
- ANAPC2 (anaphase promoting complex subunit 2)
- ATG2A (autophagy related 2A)
- ATP13A1 (ATPase 13A1)
- ATXN2L (ataxin 2 like)
- BAG6 (BAG cochaperone 6)
- BICRA (BRD4 interacting chromatin remodeling complex associated protein)
- BRPF1 (bromodomain and PHD finger containing 1)
- C1orf159 (chromosome 1 open reading frame 159)
- CC2D1B (coiled-coil and C2 domain containing 1B)
- CCNL2 (cyclin L2)
- CDK11A (cyclin dependent kinase 11A)
- CDK11B (cyclin dependent kinase 11B)
- CEP164 (centrosomal protein 164)
- CIC (capicua transcriptional repressor)
- CLASRP (CLK4 associating serine/arginine rich protein)
- CLCN7 (Cl-/H+ antiporter 7)
- CPSF1 (cleavage and polyadenylation specific factor 1)
- CUL9 (cullin 9)
- DBF4B (DBF4B-CDC7 kinase regulatory subunit)
- DENND4B (DENN domain containing 4B)
- DGCR8 (DGCR8 microprocessor complex subunit)
- DHX34 (DExH-box helicase 34)
- DOT1L (DOT1 like histone lysine methyltransferase)
- EML3 (EMAP like 3)
- FAM193A (family with sequence similarity 193 member A)
- FAM229A (family with sequence similarity 229 member A)
- FBRS (fibrosin)
- FBRSL1 (fibrosin like 1)
- FHIP2B (FHF complex subunit HOOK interacting protein 2B)
- GGA1 (golgi associated, gamma adaptin ear containing, ARF binding protein 1)
- GGA3 (golgi associated, gamma adaptin ear containing, ARF binding protein 3)
- GIGYF1 (GRB10 interacting GYF protein 1)
- HCFC1 (host cell factor C1)
- HECTD3 (HECT domain E3 ubiquitin protein ligase 3)
- INPP5E (inositol polyphosphate-5-phosphatase E)
- INTS11 (integrator complex subunit 11)
- LENG8 (leukocyte receptor cluster member 8)
- LRCH4 (leucine rich repeats and calponin homology domain containing 4)
- LY6G5B (lymphocyte antigen 6 family member G5B)
- MAP3K11 (mitogen-activated protein kinase kinase kinase 11)
- MED12 (mediator complex subunit 12)
- MIB2 (MIB E3 ubiquitin protein ligase 2)
- MIGA2 (mitoguardin 2)
- MNT (MAX network transcriptional repressor)
- MROH1 (maestro heat like repeat family member 1)
- MTHFSD (methenyltetrahydrofolate synthetase domain containing)
- MUTYH (mutY DNA glycosylase)
- MYO9B (myosin IXB)
- MZF1 (myeloid zinc finger 1)
- NAA80 (N-alpha-acetyltransferase 80, NatH catalytic subunit)
- NCKAP5L (NCK associated protein 5 like)
- NDOR1 (NADPH dependent diflavin oxidoreductase 1)
- NFYC (nuclear transcription factor Y subunit gamma)
- NPIPA1 (nuclear pore complex interacting protein family member A1)
- NPIPB11 (nuclear pore complex interacting protein family member B11)
- NPIPB12 (nuclear pore complex interacting protein family member B12)
- NPIPB13 (nuclear pore complex interacting protein family, member B13)
- NPIPB2 (nuclear pore complex interacting protein family member B2)
- NPIPB3 (nuclear pore complex interacting protein family member B3)
- NPIPB4 (nuclear pore complex interacting protein family member B4)
- NXF1 (nuclear RNA export factor 1)
- PHRF1 (PHD and ring finger domains 1)
- PIK3CD (phosphatidylinositol-4,5-bisphosphate 3-kinase catalytic subunit delta)
- POLM (DNA polymerase mu)
- PRR12 (proline rich 12)
- PTPN23 (protein tyrosine phosphatase non-receptor type 23)
- RBM14 (RNA binding motif protein 14)
- REXO1 (RNA exonuclease 1 homolog)
- RFX1 (regulatory factor X1)
- RNF220 (ring finger protein 220)
- RNF31 (ring finger protein 31)
- SETD1A (SET domain containing 1A, histone lysine methyltransferase)
- SETD1B (SET domain containing 1B, histone lysine methyltransferase)
- SF1 (splicing factor 1)
- SNAPC4 (small nuclear RNA activating complex polypeptide 4)
- SZT2 (SZT2 subunit of KICSTOR complex)
- TAF6L (TATA-box binding protein associated factor 6 like)
- TEPSIN (TEPSIN adaptor related protein complex 4 accessory protein)
- TJAP1 (tight junction associated protein 1)
- TMEM201 (transmembrane protein 201)
- TOE1 (target of EGR1, exonuclease)
- TOP3B (DNA topoisomerase III beta)
- TSSK3 (testis specific serine kinase 3)
- TUBGCP6 (tubulin gamma complex component 6)
- WDTC1 (WD and tetratricopeptide repeats 1)
- ZBTB17 (zinc finger and BTB domain containing 17)
- ZBTB48 (zinc finger and BTB domain containing 48)
- ZC3H3 (zinc finger CCCH-type containing 3)
- ZC3H4 (zinc finger CCCH-type containing 4)
- ZNF142 (zinc finger protein 142)
- ZNF316 (zinc finger protein 316)
- ZNF335 (zinc finger protein 335)
- ZNF362 (zinc finger protein 362)
- ZNF628 (zinc finger protein 628)
- ZNF76 (zinc finger protein 76)
- ZNF865 (zinc finger protein 865)

Set: SZT2-AS1
